Gene set: KEGG_MEDICUS_REFERENCE_SLIT_ROBO_SIGNALING_IN_ANGIOGENESIS
Species: Homo sapiens
Database: MSigDB 2026.2.Hs, KEGG MEDICUS pathways
Description: Pathway Definition from KEGG: SLIT2/3 == ROBO1/4 -> (CDC42,(PXN,GIT1),UNC5B). SLIT-ROBO signaling in angiogenesis. Pathway ID: N01945. Pathway type: Reference. Pathway class: nt06546 IgSF CAM signaling.
Exact source: N01945

Members (8):
- UNC5B (unc-5 netrin receptor B)
- PXN (paxillin)
- GIT1 (GIT ArfGAP 1)
- SLIT3 (slit guidance ligand 3)
- ROBO1 (roundabout guidance receptor 1)
- ROBO4 (roundabout guidance receptor 4)
- SLIT2 (slit guidance ligand 2)
- CDC42 (cell division cycle 42)
